# GO0043517 positive regulation of dna damage response signal transduction by p53 class mediator

Organism: Mus musculus
Source: miEAA, miRWalk GO mature

microRNAs (7):
- mmu-miR-155-5p
- mmu-miR-31-5p
- mmu-miR-15a-5p
- mmu-miR-126a-3p
- mmu-miR-30e-5p
- mmu-miR-136-5p
- mmu-miR-324-3p
